Organism: Homo sapiens
Source: Probes & Drugs

Targets (37):
- HRH1 (histamine receptor H1): biochemical pActivity 4.85
- ADRA2C (adrenoceptor alpha 2C): biochemical pActivity 6.21
- ADRA2A (adrenoceptor alpha 2A): cellular pActivity 5.01
- HTR2B (5-hydroxytryptamine receptor 2B): antagonist; drug target
- SLC6A2 (solute carrier family 6 member 2): biochemical pActivity 5.06
- HTR3E (5-hydroxytryptamine receptor 3E): antagonist; drug target
- HTR3B (5-hydroxytryptamine receptor 3B): antagonist; drug target
- HTR1A (5-hydroxytryptamine receptor 1A): antagonist; drug target
- HTR7 (5-hydroxytryptamine receptor 7): antagonist; drug target
- DRD3 (dopamine receptor D3): biochemical pActivity 4.55
- HTR2C (5-hydroxytryptamine receptor 2C): biochemical pActivity 5.8
- HTR2A (5-hydroxytryptamine receptor 2A): antagonist; drug target
- HTR1E (5-hydroxytryptamine receptor 1E): antagonist; drug target
- TDP1 (tyrosyl-DNA phosphodiesterase 1): biochemical pActivity 7.65
- HTR5A (5-hydroxytryptamine receptor 5A): antagonist; drug target
- HTR3C (5-hydroxytryptamine receptor 3C): antagonist; drug target
- ADRA2B (adrenoceptor alpha 2B): biochemical pActivity 6.85
- HTR6 (5-hydroxytryptamine receptor 6): antagonist; drug target
- HTR1B (5-hydroxytryptamine receptor 1B): antagonist; drug target
- ADRA1A (adrenoceptor alpha 1A): cellular pActivity 4.85
- DRD2 (dopamine receptor D2): biochemical pActivity 4.64
- HTR3D (5-hydroxytryptamine receptor 3D): antagonist; drug target
- HPGD (15-hydroxyprostaglandin dehydrogenase): biochemical pActivity 4.45
- SLC6A3 (solute carrier family 6 member 3): biochemical pActivity 4.82
- SLC6A4 (solute carrier family 6 member 4): inhibitor; biochemical pActivity 6.5
- HTR3A (5-hydroxytryptamine receptor 3A): biochemical pActivity 4.64
- MAOB (monoamine oxidase B): inhibitor
- CHRNA4 (cholinergic receptor nicotinic alpha 4 subunit): biochemical pActivity 4.89
- HTR1D (5-hydroxytryptamine receptor 1D): antagonist; drug target
- OPRD1 (opioid receptor delta 1): biochemical pActivity 4.92
- OPRM1 (opioid receptor mu 1): biochemical pActivity 5.12
- PMP22 (peripheral myelin protein 22): biochemical pActivity 4.22
- HTR1F (5-hydroxytryptamine receptor 1F): antagonist; drug target
- MAOA (monoamine oxidase A): inhibitor
- KCNH2 (potassium voltage-gated channel subfamily H member 2): biochemical pActivity 6.19
- LMNA (lamin A/C): biochemical pActivity 4.45
- HTR4 (5-hydroxytryptamine receptor 4): antagonist; drug target

Compound: Zimelidine
